Organism: Homo sapiens
Source: miEAA, NPInter mature

microRNAs (16):
hsa-miR-101-3p hsa-miR-125a-3p hsa-miR-125b-1-3p hsa-miR-1324 hsa-miR-143-3p hsa-miR-144-3p hsa-miR-16-1-3p hsa-miR-2278 hsa-miR-4319 hsa-miR-4324 hsa-miR-4770 hsa-miR-548c-3p hsa-miR-551b-3p hsa-miR-603 hsa-miR-6088 hsa-miR-944

microRNA set: GCNT1
